Phenotype: decreased cochlear VIII nucleus size
Species: Mus musculus
Database: Mouse Genome Informatics, Mammalian Phenotype annotations of single-gene genotypes
Description: reduced size of two paired brainstem nuclei, the dorsal cochlear nucleus and the ventral cochlear nucleus, that lie dorsal and ventral, respectively, to the inferior cerebellar peduncle at the rostral pole of the medulla; the cochlear nuclei receive input from the cochlear nerve and send projections to the inferior colliculus, the medial geniculate, and other forebrain structures
Identifier: MP:0012486
Synonyms: decreased cochlear nucleus size; reduced cochlear nucleus size; reduced cochlear VIII nucleus size; small cochlear VIII nucleus
Parent terms: is a abnormal cochlear VIII nucleus morphology

Genes whose perturbation gives this phenotype (1):
- Otof (otoferlin): Otof<deaf5Jcs>/Otof<deaf5Jcs> PMID:25253474
